Organism: Rattus norvegicus
Source: Rat Genome Database disease ontology annotations
Evidence codes: IMP mutant phenotype; ISO sequence orthology

Genes annotated directly (5):
- Cd40lg (CD40 ligand): ISO PMID:21543760
- Il2rg (interleukin 2 receptor subunit gamma): IMP PMID:20111598; ISO from CTD; ISO from OMIM; 1 more
- Il2rg<em1Kyo>: IMP PMID:20111598
- Il2rg<em2Kyo>: IMP PMID:20111598
- Tmco1 (transmembrane and coiled-coil domains 1): ISO from ClinVar PMID:20018682

Further genes annotated to more specific terms (26):
Bach2, Bcl10, Carmil2, Cd40, Ctnnbl1, Dock2, Faslg, Fermt3, G6pd, Ikbkb, Ikbkg, Il21r, Itgb2, Ivns1abp, Lig4, Magt1, Pgm3, Pik3cd, Pik3r1, Pnp, Pold1, Rasgrp2, Relb, Tfrc, Tlr8,
Tnfrsf4

Disease: combined T cell and B cell immunodeficiency
A primary immunodeficiency disease characterized by impaired T cell-mediated immunity and impaired B cell mediated humoral immunity.
Identifier: DOID:628
Synonyms: CIDX; combined T and B cell immunodeficiency; congenital combined immunodeficiency; IMD6; immunodeficiency 6; XCID
Parent terms: is a X-linked monogenic disease; is a combined immunodeficiency
Child terms with annotated genes: DNA ligase IV deficiency (1); CD40 ligand deficiency (3); immunodeficiency with hyper IgM type 3 (1); immunodeficiency 98 (2); immunodeficiency 99 (1); immunodeficiency 120 (1); X-linked immunodeficiency with magnesium defect, Epstein-Barr virus infection, and neoplasia (1); immunodeficiency 16 (1); immunodeficiency 14 (3); immunodeficiency 37 (1); immunodeficiency 46 (1); immunodeficiency 36 (1); immunodeficiency 40 (1); immunodeficiency 23 (1); immunodeficiency 60 (1); immunodeficiency 15A (1); immunodeficiency 56 (1); immunodeficiency 58 (1); immunodeficiency 53 (1); immunodeficiency 70 (1); purine nucleoside phosphorylase deficiency (1); leukocyte adhesion deficiency (3)
